# response to UV-A

Organism: Homo sapiens
Source: Gene Ontology annotations
Aspect: biological process
Evidence codes: IDA direct assay

Any process that results in a change in state or activity of a cell or an organism (in terms of movement, secretion, enzyme production, gene expression, etc.) as a result of a UV-A radiation stimulus. UV-A radiation (UV-A light) spans the wavelengths 315 to 400 nm.

Genes annotated directly (3):
- EGFR (epidermal growth factor receptor): involved in, IDA PMID:18483258
- CCND1 (cyclin D1): involved in, IDA PMID:18483258
- AKT1 (AKT serine/threonine kinase 1): involved in, IDA PMID:18483258

Further genes annotated to more specific terms (11):
CERS1, MME, MMP1, MMP2, MMP3, MMP9, OPN1SW, OPN3, OPN5, PPID, TIMP1

Identifier: GO:0070141
Synonyms: response to UV-A light stimulus; response to UV-A radiation stimulus; response to UVA light stimulus; response to UVA radiation stimulus
Parent terms: is a response to UV
Child terms with annotated genes: cellular response to UV-A (11)
